Organism: Homo sapiens
Source: Human Protein Atlas

Genes (66):
MRAP2, ADCY3, IFT172, MAGEL2, VPS13B, BBIP1, ALMS1, KIF7, BBS2, PCSK1, TUB, CELA2A, LAS1L, CCDC28B, CFAP418, HDAC8, CARTPT, ADIPOQ, CEP290, ENPP1, CPE, BBS1, TRIM32, EIF2S3, CEP19,
IFT74, TMEM67, MKKS, ADRB3, UCP3, MC4R, MKS1, BBS9, BBS5, NTRK2, BBS10, WDPCP, TTC8, KIDINS220, SDCCAG8, NR0B2, SLC6A14, LEPR, UCP1, RETN, PPARG, DYRK1B, AGRP, GNAS, ASIP,
POMC, IFT27, LEP, BBS4, BBS12, CNR1, LIPE, LZTFL1, PNPLA3, FTO, INPP5E, ENPP2, ARL6, BBS7, AFF4, TTC21B

Gene class: Obesity
